Curated Gene Ontology annotations of one organism
Evidence codes: IDA direct assay; IPI physical interaction; TAS traceable author statement

FMN binding (molecular function, GO:0010181)
- isiB (Flavodoxin): enables, TAS PMID:15110249

NADP binding (molecular function, GO:0050661)
- petH (Ferredoxin--NADP reductase): enables, TAS PMID:15110249

electron transfer activity (molecular function, GO:0009055)
- isiB: enables, IDA PMID:15110249

ferredoxin-NADP+ reductase activity (molecular function, GO:0004324)
- petH: enables, TAS PMID:15110249

flavin adenine dinucleotide binding (molecular function, GO:0050660)
- petH: enables, TAS PMID:15110249

protein binding (molecular function, GO:0005515)
- petH: enables, IPI with UniProtKB:P0A3E0 PMID:15110249; enables, IPI with UniProtKB:P0A3C8 PMID:15147197; enables, IPI with UniProtKB:P0A3E0 PMID:15147197
- petF (Ferredoxin-1): enables, IPI with UniProtKB:P21890 PMID:15147197; enables, IPI with UniProtKB:P21890 PMID:9753447
- petE (Plastocyanin): enables, IPI with UniProtKB:Q6H8M0 PMID:15705583
- isiB: enables, IPI with UniProtKB:P08165 PMID:15110249; enables, IPI with UniProtKB:P21890 PMID:15110249; enables, IPI with UniProtKB:P21890 PMID:15147197

electron transport chain (biological process, GO:0022900)
- petH: involved in, IDA PMID:15110249
- isiB: involved in, IDA PMID:15110249

Organism: Nostoc sp. PCC 7119
